Relations of Homo sapiens ANKRD36C in curated interaction databases, through Pathway Commons

ANKRD36C interacts with ANKRD36B (BioGRID) [PMID 33961781]; CSNK2A1 (BioGRID) [PMID 36736316]; CSNK2A2 (BioGRID) [PMID 36736316]; CSNK2A3 (BioGRID) [PMID 36736316]; PRKN (BioGRID) [PMID 35256949]; TP53 (BioGRID) [PMID 32807901]; VIRMA (BioGRID) [PMID 29507755].